LTB4R2 (Homo sapiens): relations recorded in MSigDB transcription factor motif sets

LTB4R2 has its expression controlled by BACH1; HNF4A; JUN; MYOD1; TLX2.